Organism: Homo sapiens
Source: miEAA, miRPathDB Reactome mature

microRNAs (62):
hsa-miR-585-3p, hsa-miR-152-3p, hsa-miR-302a-5p, hsa-miR-99a-5p, hsa-miR-429, hsa-let-7a-5p, hsa-miR-483-3p, hsa-miR-130a-3p, hsa-miR-6808-3p, hsa-miR-29a-3p, hsa-miR-107, hsa-miR-200a-3p, hsa-miR-200b-3p, hsa-miR-126-5p, hsa-miR-1268b, hsa-miR-30c-5p, hsa-miR-218-5p, hsa-miR-301b-3p, hsa-miR-653-5p, hsa-miR-451a, hsa-miR-145-5p, hsa-miR-148a-3p, hsa-miR-29b-3p, hsa-miR-126-3p, hsa-miR-146b-5p,
hsa-miR-548b-3p, hsa-miR-378a-3p, hsa-miR-138-5p, hsa-miR-382-3p, hsa-miR-3619-3p, hsa-miR-642b-5p, hsa-miR-143-3p, hsa-miR-31-5p, hsa-miR-135a-5p, hsa-miR-34a-5p, hsa-miR-186-5p, hsa-miR-331-3p, hsa-miR-1268a, hsa-miR-615-3p, hsa-miR-26a-5p, hsa-miR-125b-5p, hsa-miR-1277-3p, hsa-miR-140-5p, hsa-miR-3935, hsa-miR-200c-3p, hsa-miR-365a-3p, hsa-miR-4643, hsa-miR-132-3p, hsa-miR-7109-3p, hsa-miR-3654,
hsa-miR-224-5p, hsa-miR-671-5p, hsa-miR-185-5p, hsa-miR-3120-3p, hsa-miR-6822-5p, hsa-miR-7973, hsa-miR-6841-3p, hsa-miR-19a-3p, hsa-miR-433-3p, hsa-miR-3977, hsa-miR-2115-5p, hsa-miR-139-5p

microRNA set: MAPK family signaling cascades
